Transcription factor: ZNF596 (zinc finger protein 596)
Species: Homo sapiens
Database: ChEA3 tissue library, pancreas
Content: genes co-expressed with the factor in samples of this tissue

Co-expressed genes (300):
RP11-80H18.3, NIM1K, HSP90AA5P, CLUL1, NKIRAS1, CDC37L1, VWC2L, SNAP25, SLC25A14, PIGC, KCTD6, GNPDA2, PRORSD1P, CCDC181, LINS1, KICS2, ZC2HC1C, SLC35G2, CATSPERE, LEKR1, ZFP37, DYNC1I1, TIGD6, ZNF23, CIBAR1,
NPM1P37, RPL7P52, SBDS, ZNF709, GYG1, PPP1R36, STX12, ANKRA2, BLOC1S2, ARMC2, ZNF599, NEIL2, TRAPPC13, RP11-262H14.11, DHX29, RBM11, QPCT, NPM1P47, RXYLT1, SELENOT, PRMT9, DCAF4L1, DNAJB14, ATF4P3, CYP2R1,
YIPF7, SLC39A12, AC004159.1, ATP6V1H, BTBD8, WDR95P, TMEM59, CCDC196, RPL35AP32, BPIFC, CBX3P3, RPSAP9, ZNF140, ALG1L12P, RP11-193I22.2, C2orf69P2, BHMT2, RP11-731C17.1, M1AP, ZNF197, C5orf47, ALKBH1, C1D, ISCA1, ZNF136,
HLA-DPA2, RNF13, RPS17P11, ZNF502, ANXA7, TRMO, NAP1L5, AIFM1P1, ZNF32, AMZ2P1, PRXL2C, ACTL6B, CASP12, PEX2, FRG2IP, DYNLT3, NMNAT3, DNAI7, MEAF6, SCG5, SAMD8, BRAFP1, TSNAX, IQCC, TM2D3,
MATCAP2, RPL30P6, HPR, RAB6C-AS1, RP11-472G23.3, RP11-386B1.1, RPL23AP93, CNRIP1, YME1L1P1, RP11-533F5.2, TMEM242, RP11-50D9.4, RP11-18M17.1, IGHVII-30-1, AC013399.3, MRPS16P1, RPL36P20, RP11-184B22.2, DKKL1P1, AC000077.2, RP11-408E5.4, RPS20P15, RP11-1084J3.3, RP11-411B10.4, AC011933.2,
PABPC1P6, KLHL28, SLC35F4, OTOP1, TMEM9B, CHN1, PABPC1P13, ZC2HC1A, RP11-301M17.1, ATL1, DNAJC28, RP11-477E3.2, OTULINL, AKR1C8, RP11-204M4.2, SARAF, EPC1, CBLN4, TMEM196, HFM1, ATP6V0E1P1, BBS4, OR4A49P, CCNT2P1, MOAP1,
CDNF, HMGCLL1, MARCHF10, CLGN, OR13A1, STXBP5L, SLC35D3, ZCCHC18, SERGEF, TATDN3, CFAP36, CDRT15P10, TIMM9P2, TNNI3K, RPS21P1, NIPA2P4, IFT88, RP11-1365D11.1, CARF, CNTNAP3P1, FDPSP1, KBTBD6, C9orf72, ICA1L, CGRRF1,
LYRM2, RWDD2A, MTCO2P19, ZNF726, RP11-275F13.3, RPL7AP28, CISD2, MIPEPP3, C11orf71, ANKRD42, RP11-119D9.4, NUCB2, AZI2, CTD-2384B9.1, CAP2P1, RIOK2, CPEB3, FAM204A, SLC22A4, BCAS2, PYY2, SCGN, RP11-182I10.2, ASNSD1, RP11-1166P10.6,
FAAH2, CIPC, ZNF461, BCAP29, MTRF1L, RP11-507M3.1, ELAVL4, RNF180, ISOC1, DHRS7, CH17-248H7.3, FDPSP5, RCC2P7, LRP2BP, SSX5, WI2-1896O14.1, ZNF568, MIX23P2, TSR2, PPP3CC, RP11-215P8.1, PIWIL2, AL022397.1, RGS22, VAMP4,
APOOP5, PRPF18, RIBC1, RP5-862P8.3, MTMR9, MYL6P1, TMEM38B, RORA, SNX4, TAPT1, RP11-215A19.2, PIGH, CCDC62, GNG4, DGKE, HMGB3P4, ZNF10, RP11-104G3.7, GDAP1L1, EID1, SLC35B1, ATP6V1E2, TRAM1L1, CASQ1, KBTBD3,
SDR42E2, SMARCE1P1, ERP44, MCPH1, PSMD7, COQ10B, EID3, PUS3, FAXC, TGM6, AOX3P, TRIM26BP, ZNF20, SLC36A4, FNIP1, KRT8P34, IFT57, RP11-2J18.1, CAPN13, CTC-308K20.4, SELENOK, RP11-574K11.27, LLNLR-285B5.1, ALG5, RPS6P12,
BRDT, SEC22C, AC145141.1, RP11-257K9.8, SH3BGR, OCIAD1, TTC8, TMCO1, RP11-771F20.1, P2RX2, BEX4, SNRPN, C2orf15, TMX4, RGS17, PSMD6, MBIP, C2orf69, CCDC184, EMC3, AC025335.1, ASAH2B, CH17-164J11.1, RNFT1, SNTG1
